# cellular response to oxidised low-density lipoprotein particle stimulus

Organism: Homo sapiens
Source: Gene Ontology annotations
Aspect: biological process
Evidence codes: IDA direct assay; IEA electronic annotation; IMP mutant phenotype; ISS sequence or structural similarity; TAS traceable author statement

Any process that results in a change in state or activity of a cell (in terms of movement, secretion, enzyme production, gene expression, etc.) as a result of an oxidized lipoprotein particle stimulus.

Genes annotated directly (13):
- ADTRP (androgen dependent TFPI regulating protein): involved in, IMP (occurs in endothelial cell of umbilical vein) PMID:28341552
- AKT1 (AKT serine/threonine kinase 1): involved in, IMP (occurs in endothelial cell of umbilical vein) PMID:28341552
- CD36 (CD36 molecule (CD36 blood group)): involved in, IMP (occurs in retinal pigment epithelial cell) PMID:27607416
- CD68 (CD68 molecule): involved in, ISS (occurs in microglial cell)
- MIA3 (MIA SH3 domain ER export factor 3): involved in, IMP (occurs in endothelial cell of umbilical vein) PMID:28341552
- MIR146A (microRNA 146a): involved in, IDA (occurs in macrophage) PMID:21329689
- MIR20A (microRNA 20a): involved in, IDA (occurs in aortic endothelial cell) PMID:29653364
- MYD88 (MYD88 innate immune signal transduction adaptor): involved in, ISS (occurs in macrophage; part of positive regulation of cytokine production involved in inflammatory response); IEA
- TICAM1 (TIR domain containing adaptor molecule 1): involved in, ISS (occurs in macrophage; part of positive regulation of cytokine production involved in inflammatory response); IEA
- TLR4 (toll like receptor 4): involved in, IDA PMID:20037584; ISS (occurs in macrophage; part of positive regulation of cytokine production involved in inflammatory response); IEA
- TLR6 (toll like receptor 6): involved in, IDA PMID:20037584; ISS (occurs in macrophage; part of positive regulation of cytokine production involved in inflammatory response); IEA
- TREM2 (triggering receptor expressed on myeloid cells 2): involved in, IDA (occurs in macrophage) PMID:31902528
- TXNIP (thioredoxin interacting protein): involved in, TAS PMID:29653364

Complexes and other annotated entities (2):
- hsa-miR-155-5p: involved in, ISS (occurs in bone marrow macrophage)
- TLR4-TLR6 toll-like receptor complex: involved in, IDA PMID:20037584

Identifier: GO:0140052
Synonyms: cellular response to ox-LDL particle stimulus; cellular response to oxidised LDL particle stimulus; cellular response to oxidized LDL particle stimulus; cellular response to oxidized low-density lipoprotein particle stimulus; cellular response to oxLDL particle stimulus
Parent terms: is a cellular response to low-density lipoprotein particle stimulus
